Relations of Homo sapiens GEMIN7 in MSigDB transcription factor motif sets, through Pathway Commons

GEMIN7 has its expression controlled by ESRRA; MAFG; NFE2L1; PAX4; POU2F1; POU3F1; RORA.